SRC
Homo sapiens, Harmonizome dataset Kinase Library Tyrosine Kinome Atlas

SRC proto-oncogene, non-receptor tyrosine kinase. This gene is highly similar to the v-src gene of Rous sarcoma virus. This proto-oncogene may play a role in the regulation of embryonic development and cell growth. The protein encoded by this gene is a tyrosine-protein kinase whose activity can be inhibited by phosphorylation by c-SRC kinase. Mutations in this gene could be involved in the malignant progression of colon cancer. Two transcript variants encoding the same protein have been found for this gene. [provided by RefSeq, Jul 2008] (NCBI Entrez Gene Database, 6714)

Set type: kinase
Association: substrate-kinase associations from high-thorughput and low-thoroughput phosphoproteomics data
Measurement: protein expression by mass spectrometry

Genes (100):
MAGI1, LSM14B, ZCCHC3, CSNK2A2, ARHGEF15, ABCC2, DAPP1, ANKRD26, RABGAP1L, F5, ZNF512, TEX2, VCP, SMG8, SIPA1L1, GTF2E1, LANCL1, PDCD4, GIMAP1, GIMAP1-GIMAP5, PAFAH1B1, FHIT, LILRB1, EPHA7, RGS10,
EXPH5, CLEC12B, GPR19, CD300LB, MTMR10, CHERP, LILRB2, LOC102725035, CKAP4, NYAP2, RALY, CYP19A1, NACC1, ACE2, PILRA, MTHFD1L, ARAP3, RGS14, MCC, SHANK2, LYSMD2, DNAJB4, FCRL6, RRM1, KAT2B,
ZC3HAV1L, DPH6, SON, PARD6B, RFTN1, TARS1, FAM20B, PWP2, AHSA1, CHD2, SELP, VPS35, PPBP, ATP5PO, MS4A2, HAVCR2, CEACAM3, MX2, RFC5, AHCY, PRKN, DAB1, MTO1, PLCL2, LY9,
CTCF, SLC6A8, FES, PTPRB, TRIM25, IPO9, GRIA2, CSTF2, DOK3, KLC3, VAV1, HNRNPA0, LY6G6F, THEMIS2, PIK3AP1, ARHGEF2, LRBA, CPLANE1, PRMT3, UTP18, TBL1XR1, TWF1, TIMM44, PROM1, KCNB1
